HP_PAROXYSMAL_BURSTS_OF_LAUGHTER
Homo sapiens, MSigDB 2026.2.Hs, Human Phenotype Ontology

Paroxysmal bursts of laughter

Exact source: HP:0000749

Members (12):
ATRX CDKL5 GLI3 GRIK2 HSD17B10 KICS2 MBD5 NTNG2 TELO2 TTI1 UBE3A WDR4
